# Aids (Disease)

Organism: Homo sapiens
Source: Harmonizome dataset DisGeNET Gene-Phenotype Associations
Set type: phenotype
Association: gene-phenotype associations curated from genetic association studies
Measurement: genetic association by data aggregation from genome-wide association and other genetic association studies

Genes (120):
- RYR3 (ryanodine receptor 3)
- TRIM31 (tripartite motif containing 31)
- TNF (tumor necrosis factor)
- STX11 (syntaxin 11)
- ST14 (ST14 transmembrane serine protease matriptase)
- AIF1 (allograft inflammatory factor 1)
- MOB1B (MOB kinase activator 1B)
- ABHD16A (abhydrolase domain containing 16A, phospholipase)
- TIAM1 (TIAM Rac1 associated GEF 1)
- PRRC2A (proline rich coiled-coil 2A)
- CCRL2 (C-C motif chemokine receptor like 2)
- LARS2 (leucyl-tRNA synthetase 2, mitochondrial)
- PIK3C2A (phosphatidylinositol-4-phosphate 3-kinase catalytic subunit type 2 alpha)
- RHOH (ras homolog family member H)
- RPS6KA2 (ribosomal protein S6 kinase A2)
- NELFE (negative elongation factor complex member E)
- PLD5 (phospholipase D family member 5)
- LRMDA (leucine rich melanocyte differentiation associated)
- NBEA (neurobeachin)
- HLA-A (major histocompatibility complex, class I, A)
- TRIM10 (tripartite motif containing 10)
- CCHCR1 (coiled-coil alpha-helical rod protein 1)
- OXTR (oxytocin receptor)
- CDCA7L (cell division cycle associated 7 like)
- GPSM3 (G protein signaling modulator 3)
- FKBPL (FKBP prolyl isomerase like)
- SUGCT (succinyl-CoA:glutarate-CoA transferase)
- DNAJC18 (DnaJ heat shock protein family (Hsp40) member C18)
- ABTB2 (ankyrin repeat and BTB domain containing 2)
- HCG22 (HLA complex group 22)
- DNAJC27 (DnaJ heat shock protein family (Hsp40) member C27)
- FGF1 (fibroblast growth factor 1)
- POU2F1 (POU class 2 homeobox 1)
- C6orf47 (chromosome 6 open reading frame 47)
- MAGI1 (membrane associated guanylate kinase, WW and PDZ domain containing 1)
- DDX39B (DExD-box helicase 39B)
- SLC26A7 (solute carrier family 26 member 7)
- SKIC2 (SKI2 subunit of superkiller complex)
- CBS (cystathionine beta-synthase)
- SLC9A9 (solute carrier family 9 member A9)
- TMEM230 (transmembrane protein 230)
- CYP7B1 (cytochrome P450 family 7 subfamily B member 1)
- TRPM6 (transient receptor potential cation channel subfamily M member 6)
- SFTA2 (surfactant associated 2)
- SPDYA (speedy/RINGO cell cycle regulator family member A)
- ATF6B (activating transcription factor 6 beta)
- MUC22 (mucin 22)
- FBN3 (fibrillin 3)
- SMIM12 (small integral membrane protein 12)
- PPP1CB (protein phosphatase 1 catalytic subunit beta)
- CREBBP (CREB binding lysine acetyltransferase)
- GNL1 (G protein nucleolar 1)
- CAV3 (caveolin 3)
- RNF130 (ring finger protein 130)
- POLR1H (RNA polymerase I subunit H)
- SH3RF3 (SH3 domain containing ring finger 3)
- KCNIP1 (potassium voltage-gated channel interacting protein 1)
- TRIM26 (tripartite motif containing 26)
- FANCL (FA complementation group L)
- PSORS1C1 (psoriasis susceptibility 1 candidate 1)
- NCBP2 (nuclear cap binding protein subunit 2)
- DCK (deoxycytidine kinase)
- CADPS (calcium dependent secretion activator)
- ZNF704 (zinc finger protein 704)
- NOTCH4 (notch receptor 4)
- TSSK3 (testis specific serine kinase 3)
- DRC11L (dynein regulatory complex subunit 11 like)
- MICA (MHC class I polypeptide-related sequence A)
- FRMPD1 (FERM and PDZ domain containing 1)
- NTM (neurotrimin)
- FAM229A (family with sequence similarity 229 member A)
- REEP2 (receptor accessory protein 2)
- MICB (MHC class I polypeptide-related sequence B)
- PRDM10 (PR/SET domain 10)
- MBNL2 (muscleblind like splicing regulator 2)
- BICRA (BRD4 interacting chromatin remodeling complex associated protein)
- CREB5 (cAMP responsive element binding protein 5)
- TSBP1 (testis expressed basic protein 1)
- CCBE1 (collagen and calcium binding EGF domains 1)
- VAV2 (vav guanine nucleotide exchange factor 2)
- PCNT (pericentrin)
- SDK2 (sidekick cell adhesion molecule 2)
- DDR1 (discoidin domain receptor tyrosine kinase 1)
- CUX2 (cut like homeobox 2)
- CYP21A2 (cytochrome P450 family 21 subfamily A member 2)
- HLA-DOB (major histocompatibility complex, class II, DO beta)
- TCF19 (transcription factor 19)
- LST1 (leukocyte specific transcript 1)
- MUC21 (mucin 21, cell surface associated)
- AKR7A2 (aldo-keto reductase family 7 member A2)
- LTB (lymphotoxin beta)
- IGSF21 (immunoglobin superfamily member 21)
- CNTN6 (contactin 6)
- C4orf17 (chromosome 4 open reading frame 17)
- ARG1 (arginase 1)
- MKRN3 (makorin ring finger protein 3)
- MCM8 (minichromosome maintenance 8 homologous recombination repair factor)
- C6orf15 (chromosome 6 open reading frame 15)
- ZNF90 (zinc finger protein 90)
- PBX1 (PBX homeobox 1)
- ALK (ALK receptor tyrosine kinase)
- COLEC11 (collectin subfamily member 11)
- CLEC18B (C-type lectin domain family 18 member B)
- HLA-B (major histocompatibility complex, class I, B)
- TNXB (tenascin XB)
- GRM5 (glutamate metabotropic receptor 5)
- C2 (complement C2)
- TAP2 (transporter 2, ATP binding cassette subfamily B member)
- TMC4 (transmembrane channel like 4)
- AKNAD1 (AKNA domain containing 1)
- MUCL3 (mucin like 3)
- ZBTB7C (zinc finger and BTB domain containing 7C)
- CYP3A4 (cytochrome P450 family 3 subfamily A member 4)
- POU5F1 (POU class 5 homeobox 1)
- SLC35F4 (solute carrier family 35 member F4)
- KIAA1549L (KIAA1549 like)
- GRM8 (glutamate metabotropic receptor 8)
- RNF39 (ring finger protein 39)
- CDSN (corneodesmosin)
- RGCC (regulator of cell cycle)

Link: https://www.disgenet.org/browser/0/1/0/C0740830
